negative regulation of T cell cytokine production (GO:0002725)
Homo sapiens, miEAA, GO Annotations indirect mature

microRNAs (77):
- hsa-miR-6735-3p
- hsa-miR-15b-5p
- hsa-miR-103a-3p
- hsa-miR-6838-5p
- hsa-miR-4731-3p
- hsa-miR-4801
- hsa-miR-92a-3p
- hsa-miR-545-3p
- hsa-miR-195-5p
- hsa-miR-4775
- hsa-miR-6843-3p
- hsa-miR-3664-3p
- hsa-miR-15a-5p
- hsa-miR-200c-3p
- hsa-miR-4537
- hsa-miR-92b-3p
- hsa-miR-3616-5p
- hsa-miR-4768-3p
- hsa-miR-4524a-5p
- hsa-miR-100-5p
- hsa-miR-644a
- hsa-miR-33a-3p
- hsa-miR-1193
- hsa-miR-216a-5p
- hsa-miR-5694
- hsa-miR-26b-5p
- hsa-miR-573
- hsa-miR-503-5p
- hsa-miR-6878-3p
- hsa-miR-374b-3p
- hsa-miR-519d-3p
- hsa-miR-1976
- hsa-miR-646
- hsa-miR-324-3p
- hsa-miR-6821-3p
- hsa-miR-520g-3p
- hsa-miR-93-5p
- hsa-let-7a-5p
- hsa-miR-25-3p
- hsa-miR-3973
- hsa-miR-590-5p
- hsa-miR-200b-3p
- hsa-miR-544a
- hsa-miR-7108-5p
- hsa-miR-95-5p
- hsa-miR-31-5p
- hsa-miR-663b
- hsa-miR-20a-5p
- hsa-miR-4795-5p
- hsa-miR-98-5p
- hsa-miR-595
- hsa-miR-210-3p
- hsa-miR-185-5p
- hsa-miR-4524b-5p
- hsa-miR-424-5p
- hsa-miR-217-5p
- hsa-miR-32-5p
- hsa-miR-582-5p
- hsa-miR-2392
- hsa-miR-376a-3p
- hsa-miR-640
- hsa-miR-4433a-3p
- hsa-miR-4789-5p
- hsa-miR-6790-3p
- hsa-miR-101-3p
- hsa-miR-106b-5p
- hsa-miR-16-5p
- hsa-miR-4511
- hsa-miR-335-5p
- hsa-miR-200a-3p
- hsa-miR-21-5p
- hsa-miR-497-5p
- hsa-miR-378a-5p
- hsa-miR-510-5p
- hsa-miR-766-5p
- hsa-miR-1244
- hsa-miR-6848-3p
